microRNA set: GO0007507 heart development
Species: Rattus norvegicus
Database: miEAA, miRWalk GO mature

microRNAs (20):
rno-miR-21-5p, rno-let-7d-5p, rno-miR-27a-3p, rno-miR-30a-5p, rno-miR-145-5p, rno-miR-290, rno-miR-1-3p, rno-miR-494-3p, rno-miR-382-5p, rno-miR-206-3p, rno-miR-30c-5p, rno-miR-30e-5p, rno-miR-132-3p, rno-miR-499-5p, rno-miR-130a-3p, rno-miR-9a-5p, rno-miR-31a-5p, rno-miR-34a-5p, rno-miR-30b-5p, rno-miR-27b-3p
